# PMC9814437-12953 2022 201 MOESM2 ESM.xlsx-Down GO2Protein-Gene Name

Organism: Homo sapiens
Source: Enrichr library Rummagene signatures
Set type: gene sets mined from supplementary tables of open-access papers
Resource: https://rummagene.com/

Labelled down (52):
AACS ABCF3 ACTN1 AKT2 ALG5 ARF4 ARHGDIB CHM CIAPIN1 COPG1 DNAJA1 DPYSL3 EEF1A2 EHD1 EIF4A1 ELP2 FBXL18 G6PD HSPA4L ILK IPO7 LGALS3 NCAPG NCDN NCKIPSD
NEDD4L OGFOD1 OTULIN PAIP1 PMS1 PTMA RB1 RBM12 RRM1 RRM2 S100A6 SCYL2 SERINC1 SGTA SRA1 STAT3 TARS1 TFRC TIMELESS TKT TPD52L2 TRIP13 TTF2 TUBA1C TWF1
UNC45A WDR6

Study: PMC9814437
